Organism: Mus musculus
Source: MSigDB 2026.2.Mm, Mammalian Phenotype Ontology

Members (5):
Fpr3, Nrp2, Plcb2, Trpc2, Vmn2r26

Set: MP_ABNORMAL_VOMERONASAL_SENSORY_NEURON_PHYSIOLOGY
any functional anomaly of chemosensitive cells that innervate the vomernasal organ epithelium and are responsible for receiving and transmitting pheromone signals
Exact source: MP:0011678
